Disease: GPR179-related retinopathy
Species: Homo sapiens
Database: GenCC gene-disease validity submissions
Identifier: MONDO:0800396

Genes (1):
- GPR179 (G protein-coupled receptor 179): definitive (autosomal recessive, ClinGen) PMID:22325361 PMID:22325362
